Phenotype: abnormal vascular smooth muscle cell proliferation
Species: Mus musculus
Database: Mouse Genome Informatics, Mammalian Phenotype annotations of single-gene genotypes
Description: anomaly in the ability of any smooth muscle cell population associated with the vasculature to undergo expansion by cell division
Identifier: MP:0031508
Synonyms: abnormal VSMC proliferation
Parent terms: is a abnormal cell proliferation; is a abnormal vascular smooth muscle physiology
Child terms with annotated genes: decreased vascular smooth muscle cell proliferation (3); increased vascular smooth muscle cell proliferation (7)

Genes whose perturbation gives this phenotype (1):
- Gja1 (gap junction protein, alpha 1): Gja1<tm3.1Clo>/Gja1<tm3.1Clo> PMID:22652908

Further genes annotated to more specific terms (10):
Efemp2, Hhipl1, Tbx1, Ada, Myh11, Cx3cr1, F3, Hmox1, Ager, Ccn3
